# Gaucher's disease

Organism: Homo sapiens
Source: Enrichr library Jensen DISEASES
Set type: genes associated with a disease
Resource: http://diseases.jensenlab.org/

Genes (22):
LGSN, GAA, GBA1, GBA3, PSAP, SCARB2, C11orf58, NECAB2, CHIT1, HEXA, MGAT4C, ACE, SNCA, GBA2, PKLR, THBS3, CCL18, UGCG, ACAT1, ACP5, ARSA, NGDN
